# Noonan syndrome 1

Organism: Rattus norvegicus
Source: Rat Genome Database disease ontology annotations
Evidence codes: ISO sequence orthology; ISS sequence or structural similarity

A Noonan syndrome that has material basis in the PTPN11 gene on chromosome 12q24.

Genes annotated directly (16):
- Nras (NRAS proto-oncogene, GTPase): ISO from ClinVar PMID:17671181
- Gjb2 (gap junction protein, beta 2): ISO from ClinVar PMID:30311386
- Kras (KRAS proto-oncogene, GTPase): ISO from ClinVar PMID:16474404
- Lztr1 (leucine zipper like post translational regulator 1): ISO from ClinVar PMID:20859559
- Ptpn11 (protein tyrosine phosphatase, non-receptor type 11): ISO from OMIM; ISO from ClinVar PMID:000037664; ISO from ClinVar PMID:27353043; 1 more
- Pts (6-pyruvoyl-tetrahydropterin synthase): ISO from ClinVar PMID:20059486
- Rasa2 (RAS p21 protein activator 2): ISO from ClinVar
- Raf1 (Raf-1 proto-oncogene, serine/threonine kinase): ISO from ClinVar PMID:17603482
- Rit1 (Ras-like without CAAX 1): ISO from ClinVar PMID:23791108
- Map2k2 (mitogen activated protein kinase kinase 2): ISO from ClinVar PMID:17366577
- Sos2 (SOS Ras/Rho guanine nucleotide exchange factor 2): ISO from ClinVar PMID:25741868
- Braf (B-Raf proto-oncogene, serine/threonine kinase): ISO from ClinVar PMID:11313766
- Rala (RAS like proto-oncogene A): ISO from ClinVar PMID:25741868
- Map2k1 (mitogen activated protein kinase kinase 1): ISO from ClinVar PMID:25741868
- Nod2 (nucleotide-binding oligomerization domain containing 2): ISO from ClinVar PMID:25741868
- Sos1 (SOS Ras/Rac guanine nucleotide exchange factor 1): ISO from ClinVar PMID:17143282

Identifier: DOID:0060578
Synonyms: Noonan syndrome type 1; NS1
Parent terms: is a autosomal dominant disease; is a Noonan syndrome
